Organism: Homo sapiens
Source: Enrichr library Reactome 2022
Set type: genes taking part in a curated pathway
Resource: https://reactome.org/download-data

Genes (17):
- CCM2 (CCM2 scaffold protein)
- CLCF1 (cardiotrophin like cytokine factor 1)
- CNTF (ciliary neurotrophic factor)
- CNTFR (ciliary neurotrophic factor receptor)
- CRLF1 (cytokine receptor like factor 1)
- CTF1 (cardiotrophin 1)
- IL11 (interleukin 11)
- IL11RA (interleukin 11 receptor subunit alpha)
- IL31 (interleukin 31)
- IL31RA (interleukin 31 receptor A)
- IL6ST (interleukin 6 cytokine family signal transducer)
- JAK1 (Janus kinase 1)
- JAK2 (Janus kinase 2)
- LIF (LIF interleukin 6 family cytokine)
- LIFR (LIF receptor subunit alpha)
- OSMR (oncostatin M receptor)
- TYK2 (tyrosine kinase 2)

Gene set: IL-6-type Cytokine Receptor Ligand Interactions R-HSA-6788467
